Organism: Xenopus tropicalis
Source: Gene Ontology annotations
Aspect: molecular function
Evidence codes: IBA biological aspect of ancestor; IEA electronic annotation

Genes annotated directly: enables, IEA; IBA (6):
aoc1, aoc2, aoc3, LOC100495198, maoa, maob

Further genes annotated to more specific terms (4):
- dao (D-amino-acid oxidase)
- ddo (D-aspartate oxidase)
- il4i1 (interleukin 4 induced 1)
- LOC100496394 (L-amino-acid oxidase)

GO term: primary methylamine oxidase activity
Catalysis of the reaction: a primary methyl amine + H2O + O2 = an aldehyde + H2O2 + NH4+.
Identifier: GO:0008131
Synonyms: primary-amine:oxygen oxidoreductase (deaminating) activity
Parent terms: is a monoamine oxidase activity
Child terms with annotated genes: L-amino-acid oxidase activity (2); D-amino-acid oxidase activity (2)
